cullin family protein binding
Macaca mulatta, Gene Ontology annotations

Binding to a member of the cullin family, hydrophobic proteins that act as scaffolds for ubiquitin ligases (E3).

Identifier: GO:0097602
Parent terms: is a protein binding
Aspect: molecular function
Evidence codes: IBA biological aspect of ancestor; IEA electronic annotation

Genes annotated directly (5):
- A0A1D5R1M9: enables, IBA
- ANAPC11 (anaphase promoting complex subunit 11): enables, IEA; IBA
- DCUN1D1 (defective in cullin neddylation 1 domain containing 1): enables, IEA; IBA
- KCTD5 (potassium channel tetramerization domain containing 5): enables, IBA
- LOC114674464: enables, IBA

Genes annotated directly: enables, IBA; IEA (6):
- CCDC22 (coiled-coil domain containing 22)
- DCUN1D3 (defective in cullin neddylation 1 domain containing 3)
- DCUN1D5 (defective in cullin neddylation 1 domain containing 5)
- KCTD17 (potassium channel tetramerization domain containing 17)
- RBX1 (ring-box 1)
- RNF7 (ring finger protein 7)

Genes annotated directly: enables, IEA (11):
- ASB2 (ankyrin repeat and SOCS box containing 2)
- BTBD1 (BTB domain containing 1)
- DDB1 (damage specific DNA binding protein 1)
- GMCL2 (germ cell-less 2, spermatogenesis associated)
- KCTD21 (potassium channel tetramerization domain containing 21)
- KCTD6 (potassium channel tetramerization domain containing 6)
- KCTD9 (potassium channel tetramerization domain containing 9)
- KLHL21 (kelch like family member 21)
- KLHL3 (kelch like family member 3)
- KLHL9 (kelch like family member 9)
- PRKN (parkin RBR E3 ubiquitin protein ligase)
